POU3F3 (POU class 3 homeobox 3)
Homo sapiens, DoRothEA, low-confidence levels D and E

Confidence scale: A (highest, curated) to E (lowest, predicted from motifs or co-expression)

Confidence E, positive mode of regulation (622):
A2ML1, ABCB5, ABI1, ABI3BP, ACTL6B, ACVR1C, ADAMTS13, ADAMTS19, ADCY2, ADD3, ADGB, ADGRL3, ADH6, ADTRP, AIMP1, AKAP9, AMER3, ANK1, ANKRD36, ANKS1B, ANO3, APLP1, APOBEC3G, APTX, ARHGAP11B,
ARHGAP32, ARHGAP36, ARHGEF25, ARLN, ARPP21, ASTN1, ATF7IP, ATP1A3, ATP2B2, ATP2B3, ATP5MC3, ATP6V1G3, ATXN7, AXDND1, B3GLCT, BABAM2, BANF1, BANK1, BCAN, BEND6, BEX1, BICD1, BLNK, BLOC1S5, BRINP1,
BSPRY, BTBD8, C10orf71, C11orf87, C2orf80, C5AR2, CA1, CACNG3, CACNG7, CACNG8, CALB2, CALN1, CAMK2A, CAMK2B, CAMKV, CAPZA2, CASKIN1, CBLIF, CBLN2, CCDC182, CCDC185, CCDC7, CCDC80, CD53, CDH10,
CDH12, CDH2, CDH8, CDK5R2, CDX2, CECR2, CELF3, CELF4, CELF5, CEND1, CFAP58, CFAP91, CHD8, CHMP7, CILK1, CLASP1, CLASP2, CLDN14, CLEC4F, CLRN3, CNDP1, CNRIP1, CNTN1, CNTN2, CNTN4,
CNTNAP4, COL10A1, COL17A1, COL25A1, COL8A1, COLQ, COPB1, CPE, CPLANE1, CPLX2, CPNE4, CPNE6, CRYZL1, CSF3, CSN1S1, CTNNA2, CTNND2, CTSS, CWF19L2, CYP27C1, CYP2B6, CYSLTR1, DACH2, DBF4, DCTN1,
DDX6, DEFB110, DEFB114, DENND1A, DICER1, DIRAS2, DMD, DNAH14, DNAH3, DNAI4, DOCK8, DOCK9, DPT, DPYSL2, DPYSL5, DQX1, DSCAM, DSE, DST, DTHD1, DZANK1, DZIP3, EBAG9, EDEM2, EEF1A2,
EFCAB6, EGFLAM, ELAVL3, ELAVL4, ELF2, ELF3, EML5, EMX2, ENDOU, EPB41L3, EPB41L4A, ERICH3, ERMN, ERVW-1, EVI2B, EXOC4, EYS, FABP7, FAIM2, FAM110A, FAM169BP, FAM184A, FAM194C, FAM3B, FAP,
FBLIM1, FBXL16, FCRL1, FEZF2, FGFR2, FGL1, FGR, FIBIN, FMN2, FRRS1L, FRYL, FSBP, FSTL5, FUT9, G6PC3, GABRA1, GABRA3, GABRA4, GABRA5, GABRB2, GABRG1, GABRG2, GAD2, GALNT1, GALNT13,
GAP43, GC, GCOM1, GDAP1L1, GFAP, GFOD1, GLOD4, GLRA2, GNG3, GNRH1, GPCPD1, GPD2, GPM6A, GPM6B, GPR37, GRIA2, GRIN1, GRIN2B, GRIN3A, GRIP1, GRWD1, GSTA1, GSTA5, GTF2A1L, GTF2H4,
GTPBP10, H2AC14, H2AC20, H2AC6, H2BC14, H2BC21, H2BC3, H2BC5, H3C12, H3C2, HBS1L, HCN1, HECTD1, HEPACAM, HERPUD1, HNF1B, HOXA10, HPCA, HPCAL4, HRH3, HS3ST4, HS6ST3, HTR2C, HUS1, ICE2,
ID2, IGSF11, IHO1, IKZF2, IL16, INA, ING1, INTS6, IPCEF1, IRX1, IST1, ITSN1, JMJD1C, JPH3, KANSL1, KASH5, KCNAB2, KCNC1, KCNIP1, KCNIP4, KCNJ9, KCNN3, KCNQ2, KIAA1217, KIF1A,
KIF5A, KIF5C, KIFAP3, KLHL2, KRT28, KRTAP29-1, LARGE1, LARP4, LDB1, LDHC, LDLRAD3, LHFPL1, LHFPL4, LHX2, LHX6, LINGO2, LIPG, LIPI, LIX1, LMO3, LPAR1, LPL, LRFN5, LRP4, LY6H,
MAG, MAGI1, MAOB, MAP1B, MAP2K5, MAP3K14, MAP3K2, MARCHF1, MAT2B, MEGF10, MID1, MID1IP1, MIR9-1HG, MMD2, MMP2, MOBP, MOG, MORN3, MPPED1, MRPL30, MS4A3, MT3, MTA2, MTHFD2L, MTSS1,
MYBPC1, MYH1, MYH13, MYH7, MYOZ2, NADK, NCAN, NDRG4, NDST2, NDST4, NDUFA9, NEFL, NEFM, NEMP2, NFIA, NIBAN1, NLGN3, NLRP4, NPAT, NPY, NRSN1, NSUN7, NT5C3A, NUTM2F, NUTM2G,
NXF2, NXF2B, OGDH, OGDHL, OLFM3, OLIG1, OPA3, OPALIN, OR10G7, OR10T2, OR2AK2, OR2H1, OR2L3, OR2L5, OR2L8, OR3A2, OR4C3, OR52A1, OR52A5, OR5D18, OR5W2, OTOGL, PACSIN1, PAK3, PAK5,
PAXBP1, PBX3, PCDH10, PCDH8, PCDHA11, PCDHA2, PCDHGA3, PCLO, PCM1, PCP4, PDE2A, PDE4D, PDGFRA, PDYN, PDZRN4, PEX1, PGRMC2, PHC2, PHF20L1, PHYHIPL, PIEZO2, PIN4, PIRT, PIWIL4, PKD1L2,
PLA2G4A, PLAC9, PLCL2, PLEKHG2, PLP1, PLPPR5, PLXNB1, PMAIP1, PMP2, PMS2, POC1B, POC1B-GALNT4, POLR1B, POM121L2, POU2F1, POU6F1, PPARG, PPFIA1, PPM1E, PPP1R1B, PPP2R2C, PPP4R3B, PRDM10, PRDX5, PREX2,
PRKCG, PRPF3, PRR32, PRR36, PRRC2A, PTPN4, PTPRH, PTPRN, PTPRN2, PTPRZ1, PUM3, PXN, PYDC1, RAB27A, RALGAPB, RALYL, RANBP3L, RANBP9, RARS1, RBFOX1, RBM22, RBP1, RBPJ, RCHY1, REXO1,
RFPL3, RFTN2, RFXAP, RHAG, RIMS1, RIMS2, RNASEL, RPH3A, RSRC2, RTKN2, RTN1, RUNDC3A, RUNX1, RYR2, SAA4, SALL1, SCAF4, SCAPER, SCG2, SCG3, SCG5, SCGB1A1, SCN2A, SCRT1, SDK1,
SEC22C, SEC63, SENP6, SEPTIN3, SETD1A, SEZ6, SEZ6L, SH3YL1, SHB, SHISA7, SHOC1, SIAE, SIAH3, SLC12A5, SLC1A2, SLC20A2, SLC22A6, SLC24A2, SLC24A5, SLC25A27, SLC39A13, SLC40A1, SLC46A3, SLC6A17, SLC7A14,
SLITRK1, SLITRK2, SNAP25, SNAP91, SNCB, SOWAHA, SOX5, SOX6, SPATS2L, SPINK2, SPOCK3, SPRR2A, SPRR2B, SREBF2, SRY, SST, ST7, ST8SIA3, STMN2, STMN4, STX7, STXBP5L, SUCNR1, SULT4A1, SUMF2,
SUPT20H, SVIP, SYCP3, SYNE1, SYNPR, SYT1, SYT16, SYT4, SYT5, SYTL2, TAC1, TAFA2, TAGLN3, TAOK1, TAS2R42, TBC1D5, TCEAL5, TCEAL6, TCF4, TCHH, TCP11X2, TENM4, TFRC, TGFBRAP1, THPO,
TIPIN, TMEM130, TMEM132A, TMEM151A, TMEM151B, TMEM179, TMEM220, TMEM59L, TMEM74, TMPRSS2, TNFAIP8, TNFSF18, TNR, TNRC6B, TOPORS, TRIM17, TRIM40, TRMT112, TSGA10, TSPAN13, TTBK1, TTC3, TTI2, TTYH1, TUBB2B,
TUBB4A, TUNAR, TUT7, UBA6, UBAP1L, UBE2S, UBR2, UGT3A1, UNC13A, UNC5D, UPK1B, UQCC1, URGCP, USP26, USP34, VPS13A, VPS35, VSTM2A, VSTM2B, WDR17, WDR27, WIF1, XBP1, XCR1, YME1L1,
ZCCHC12, ZDHHC22, ZFAT, ZIC1, ZIC4, ZMAT2, ZMPSTE24, ZNF20, ZNF229, ZNF275, ZNF320, ZNF354C, ZNF428, ZNF488, ZNF532, ZNF585B, ZNF589, ZNF619, ZNF621, ZNF658, ZNG1E, ZRANB1
